Organism: Homo sapiens
Source: miEAA, GO Annotations mature

microRNAs (1):
hsa-miR-34a-5p

microRNA set: positive regulation of blood vessel endothelial cell differentiation (GO:0110058)
